# meiosis I (GO:0007127)

Organism: Mus musculus
Source: miEAA, GO Annotations indirect mature

microRNAs (42):
- mmu-miR-3082-5p
- mmu-miR-362-3p
- mmu-miR-363-5p
- mmu-miR-344-3p
- mmu-miR-5135
- mmu-miR-466l-5p
- mmu-miR-706
- mmu-miR-1896
- mmu-miR-344c-3p
- mmu-miR-29b-3p
- mmu-miR-338-5p
- mmu-miR-24-3p
- mmu-miR-500-3p
- mmu-miR-1199-5p
- mmu-miR-1188-5p
- mmu-miR-759
- mmu-miR-106b-5p
- mmu-miR-3106-5p
- mmu-miR-1195
- mmu-miR-3089-5p
- mmu-miR-541-5p
- mmu-miR-709
- mmu-miR-466i-3p
- mmu-miR-292a-5p
- mmu-miR-878-5p
- mmu-miR-466k
- mmu-miR-17-5p
- mmu-miR-138-5p
- mmu-miR-290a-5p
- mmu-miR-9-5p
- mmu-miR-546
- mmu-miR-1941-5p
- mmu-miR-466q
- mmu-miR-298-5p
- mmu-miR-654-3p
- mmu-miR-466i-5p
- mmu-miR-329-3p
- mmu-miR-10a-5p
- mmu-miR-5119
- mmu-miR-501-3p
- mmu-miR-3071-5p
- mmu-miR-466d-5p
